regulation of Notch signaling pathway
Sus scrofa, Gene Ontology annotations

Any process that modulates the frequency, rate or extent of the Notch signaling pathway.

Identifier: GO:0008593
Synonyms: regulation of N signaling pathway; regulation of N signalling pathway; regulation of Notch signalling pathway
Parent terms: is a regulation of signal transduction
Regulates: regulates Notch signaling pathway
Child terms with annotated genes: negative regulation of Notch signaling pathway (23); positive regulation of Notch signaling pathway (28)
Aspect: biological process
Evidence codes: IBA biological aspect of ancestor; IEA electronic annotation

Genes annotated directly: involved in, IBA; IEA (4):
- LFNG (LFNG O-fucosylpeptide 3-beta-N-acetylglucosaminyltransferase)
- MFNG (MFNG O-fucosylpeptide 3-beta-N-acetylglucosaminyltransferase)
- POFUT1 (protein O-fucosyltransferase 1)
- RFNG (RFNG O-fucosylpeptide 3-beta-N-acetylglucosaminyltransferase)

Genes annotated directly: involved in, IBA (4):
- GALNT11 (polypeptide N-acetylgalactosaminyltransferase 11)
- LLGL2 (LLGL scribble cell polarity complex component 2)
- NEURL1 (neuralized E3 ubiquitin protein ligase 1)
- NLE1 (notchless homolog 1)

Genes annotated directly: involved in, IEA (4):
ADAM10 DTX3 DTX1 TSPEAR

Further genes annotated to more specific terms (48):
- AAK1 (AP2 associated kinase 1)
- ARRB1 (arrestin beta 1)
- ARRDC1 (arrestin domain containing 1)
- BEND6 (BEN domain containing 6)
- BMP2K (BMP2 inducible kinase)
- CBFA2T2 (CBFA2/RUNX1 partner transcriptional co-repressor 2)
- CCN3 (cellular communication network factor 3)
- CDK3 (cyclin dependent kinase 3)
- CHAC1 (ChaC glutathione specific gamma-glutamylcyclotransferase 1)
- DLK1 (delta like non-canonical Notch ligand 1)
- DLK2 (delta like non-canonical Notch ligand 2)
- DLL1 (delta like canonical Notch ligand 1)
- DLL3 (delta like canonical Notch ligand 3)
- DLL4 (delta like canonical Notch ligand 4)
- ENHO (energy homeostasis associated)
- GATA5 (GATA binding protein 5)
- GDPD5 (glycerophosphodiester phosphodiesterase domain containing 5)
- HES1 (hes family bHLH transcription factor 1)
- HES5 (hes family bHLH transcription factor 5)
- HEY1 (hes related family bHLH transcription factor with YRPW motif 1)
- HEY2 (hes related family bHLH transcription factor with YRPW motif 2)
- HIF1AN (hypoxia inducible factor 1 subunit alpha inhibitor)
- IL6ST (interleukin 6 cytokine family signal transducer)
- JAG1 (jagged canonical Notch ligand 1)
- JAG2 (jagged canonical Notch ligand 2)
- MESP1 (mesoderm posterior bHLH transcription factor 1)
- MMP14 (matrix metallopeptidase 14)
- MRPL4 (mitochondrial ribosomal protein L4)
- NFKBIA (NFKB inhibitor alpha)
- NRARP (NOTCH regulated ankyrin repeat protein)
- PDCD10 (programmed cell death 10)
- POGLUT1 (protein O-glucosyltransferase 1)
- RHBDF2 (rhomboid 5 homolog 2)
- RMP64 (ribonuclease MRP subunit p64)
- ROBO2 (roundabout guidance receptor 2)
- SRC (SRC proto-oncogene, non-receptor tyrosine kinase)
- STAT3 (signal transducer and activator of transcription 3)
- TCIM (transcriptional and immune response regulator)
- TM2D1 (TM2 domain containing 1)
- TM2D2 (TM2 domain containing 2)
- TM2D3 (TM2 domain containing 3)
- TP63 (tumor protein p63)
- TSPAN15 (tetraspanin 15)
- TSPAN5 (tetraspanin 5)
- WNT1 (Wnt family member 1)
- YAP1 (Yes1 associated transcriptional regulator)
- ZBTB7A (zinc finger and BTB domain containing 7A)
- ZMIZ1 (zinc finger MIZ-type containing 1)
